Relations of Homo sapiens LYPD4 in curated interaction databases, through Pathway Commons

LYPD4 interacts with ACAD11 (BioGRID) [PMID 33961781]; ADAM15 (BioGRID) [PMID 33961781]; ADAMTS2 (IntAct/BioGRID) [PMID 28514442, 33961781]; ADAMTS7 (BioGRID) [PMID 33961781]; ADCK1 (IntAct/BioGRID) [PMID 28514442]; AP3M2 (IntAct/BioGRID) [PMID 28514442, 33961781]; AP5Z1 (IntAct/BioGRID) [PMID 28514442, 33961781]; APAF1 (IntAct/BioGRID) [PMID 28514442]; APLP2 (BioGRID) [PMID 33961781]; APP (BioGRID) [PMID 33961781]; ASPHD2 (IntAct/BioGRID) [PMID 28514442, 33961781]; BANP (BioGRID) [PMID 33961781]; BMP1 (BioGRID) [PMID 33961781]; BORA (IntAct/BioGRID) [PMID 28514442, 33961781]; BRIP1 (IntAct/BioGRID) [PMID 28514442, 33961781]; CANX (BioGRID) [PMID 33961781]; CEP164 (BioGRID) [PMID 33961781]; CIT (BioGRID) [PMID 31586073]; COL6A2 (BioGRID) [PMID 33961781]; CRELD2 (BioGRID) [PMID 33961781]; CTR9 (IntAct/BioGRID) [PMID 28514442]; DDX19B (BioGRID) [PMID 33961781]; DENND4A (IntAct/BioGRID) [PMID 28514442]; DGCR2 (BioGRID) [PMID 33961781]; DIPK1A (IntAct/BioGRID) [PMID 28514442, 33961781].
LYPD4 interacts with DPYSL4 (IntAct/BioGRID) [PMID 28514442, 33961781]; ECD (IntAct/BioGRID) [PMID 28514442]; EDEM2 (IntAct/BioGRID) [PMID 28514442, 33961781]; ELP6 (IntAct/BioGRID) [PMID 28514442, 33961781]; ERF (BioGRID) [PMID 33961781]; ERN1 (IntAct/BioGRID) [PMID 28514442]; ESPL1 (IntAct/BioGRID) [PMID 28514442, 33961781]; FAT1 (BioGRID) [PMID 33961781]; FBN2 (IntAct/BioGRID) [PMID 28514442, 33961781]; FBXL18 (IntAct/BioGRID) [PMID 28514442, 33961781]; FGFR3 (BioGRID) [PMID 33961781]; FGFR4 (BioGRID) [PMID 33961781]; FOXRED2 (BioGRID) [PMID 33961781]; FUT11 (IntAct/BioGRID) [PMID 28514442, 33961781]; GALNS (IntAct/BioGRID) [PMID 28514442, 33961781]; GALNT12 (IntAct/BioGRID) [PMID 28514442, 33961781]; GASK1A (IntAct/BioGRID) [PMID 28514442]; GDF11 (IntAct/BioGRID) [PMID 28514442, 33961781]; GNPAT (IntAct/BioGRID) [PMID 28514442]; GREB1L (IntAct/BioGRID) [PMID 28514442, 33961781]; HAUS7 (BioGRID) [PMID 33961781]; HK2 (BioGRID) [PMID 33961781]; HSPA5 (BioGRID) [PMID 33961781]; HYAL2 (BioGRID) [PMID 33961781]; IL17RA (BioGRID) [PMID 33961781].
LYPD4 interacts with JAG2 (BioGRID) [PMID 33961781]; JMJD4 (IntAct/BioGRID) [PMID 28514442, 33961781]; KIF18A (IntAct/BioGRID) [PMID 28514442, 33961781]; KIF1A (IntAct/BioGRID) [PMID 28514442, 33961781]; KRAS (IntAct/BioGRID) [PMID 27229929]; LAMB2 (BioGRID) [PMID 33961781]; LAMB3 (BioGRID) [PMID 33961781]; LETM1 (IntAct/BioGRID) [PMID 28514442]; LGMN (BioGRID) [PMID 33961781]; LMLN (IntAct/BioGRID) [PMID 28514442, 33961781]; LOXL2 (BioGRID) [PMID 33961781]; LRFN3 (IntAct/BioGRID) [PMID 28514442, 33961781]; LRWD1 (IntAct/BioGRID) [PMID 28514442, 33961781]; LSS (IntAct/BioGRID) [PMID 28514442]; MAN2B1 (BioGRID) [PMID 33961781]; MAN2B2 (BioGRID) [PMID 33961781]; ME1 (IntAct/BioGRID) [PMID 28514442]; MELTF (BioGRID) [PMID 33961781]; MGAT5 (BioGRID) [PMID 33961781]; MICA (IntAct/BioGRID) [PMID 28514442, 33961781]; MSLN (BioGRID) [PMID 33961781]; N4BP2L2 (IntAct/BioGRID) [PMID 28514442, 33961781]; NAGA (BioGRID) [PMID 33961781]; NAGLU (IntAct/BioGRID) [PMID 28514442]; NBR1 (IntAct/BioGRID) [PMID 28514442].
LYPD4 interacts with NPRL3 (IntAct/BioGRID) [PMID 28514442, 33961781]; NPTX1 (IntAct/BioGRID) [PMID 28514442, 33961781]; NPTX2 (IntAct/BioGRID) [PMID 28514442, 33961781]; OAF (IntAct/BioGRID) [PMID 28514442, 33961781]; OBSCN (IntAct/BioGRID) [PMID 28514442]; PANK4 (IntAct/BioGRID) [PMID 28514442, 33961781]; PCSK5 (IntAct/BioGRID) [PMID 28514442, 33961781]; PCSK9 (BioGRID) [PMID 33961781]; PDIA4 (BioGRID) [PMID 33961781]; PIK3C2A (BioGRID) [PMID 33961781]; PLXNA3 (BioGRID) [PMID 33961781]; POGLUT1 (IntAct/BioGRID) [PMID 28514442, 33961781]; POGLUT2 (BioGRID) [PMID 33961781]; POLE (IntAct/BioGRID) [PMID 28514442]; POMGNT1 (BioGRID) [PMID 33961781]; POTEF (BioGRID) [PMID 33961781]; PPT2 (IntAct/BioGRID) [PMID 28514442]; PRMT6 (IntAct/BioGRID) [PMID 28514442, 33961781]; PRR14 (IntAct/BioGRID) [PMID 28514442]; SEC23IP (IntAct/BioGRID) [PMID 28514442]; SEMA4B (BioGRID) [PMID 33961781]; SEMA6B (BioGRID) [PMID 33961781]; SLCO1A2 (BioGRID) [PMID 33961781]; SMG8 (IntAct/BioGRID) [PMID 28514442, 33961781]; SPINT1 (BioGRID) [PMID 33961781].
LYPD4 interacts with ST14 (BioGRID) [PMID 33961781]; STIL (IntAct/BioGRID) [PMID 28514442, 33961781]; SUMF1 (BioGRID) [PMID 33961781]; TCF7L2 (BioGRID) [PMID 33961781]; TDP2 (IntAct/BioGRID) [PMID 28514442, 33961781]; THBS1 (BioGRID) [PMID 33961781]; TOR3A (IntAct/BioGRID) [PMID 28514442, 33961781]; TRIM65 (BioGRID) [PMID 33961781]; TRMT44 (IntAct/BioGRID) [PMID 28514442, 33961781]; TROAP (IntAct/BioGRID) [PMID 28514442, 33961781]; TSPAN6 (IntAct/BioGRID) [PMID 28514442, 33961781]; TTC17 (BioGRID) [PMID 33961781]; TUBA4A (IntAct/BioGRID) [PMID 28514442, 33961781]; UCKL1 (BioGRID) [PMID 33961781]; USP34 (IntAct/BioGRID) [PMID 28514442, 33961781]; VPS13B (IntAct/BioGRID) [PMID 28514442, 33961781]; VPS16 (IntAct/BioGRID) [PMID 28514442, 33961781]; VPS18 (IntAct/BioGRID) [PMID 28514442, 33961781]; VWDE (BioGRID) [PMID 33961781]; WRAP53 (IntAct/BioGRID) [PMID 28514442, 33961781]; XYLT2 (IntAct/BioGRID) [PMID 28514442, 33961781]; ZNF195 (BioGRID) [PMID 33961781]; ZNG1C (IntAct/BioGRID) [PMID 28514442, 33961781].